Transcription factor: HESX1 (HESX homeobox 1)
Species: Homo sapiens
Database: ChEA3 tissue library, other lower GI
Content: genes co-expressed with the factor in samples of this tissue

Co-expressed genes (300):
RP11-258C19.4, RP11-242D8.2, RP11-255H23.5, RP11-478C6.6, SMIM17, RP11-562I5.2, ZNF726, RP11-562I5.1, RP11-517P14.7, TRIM60P18, CTD-2542C24.14, BMS1P16, RP11-454L9.2, OSTCP1, SUMO2P19, PLEKHG7, RAD23B, RP11-397J20.1, MSTN, RP11-115N12.1, ACTR2, RP11-611L7.2, RP11-724O16.1, ZRANB2, VPS26A,
RP13-210D15.8, MT-ATP8, CTD-2623N2.3, RP1-7G5.5, AC087350.1, GOLGA8CP, RANP4, RP11-326C3.16, PCNP, RP3-468K18.6, RP11-390G14.1, DCD, RUMY4, VN1R81P, VN1R83P, YAP1, BNIP3P17, FOXD4L5, HNRNPH1, FAM199X, ZNF878, AC069282.6, CTD-2124B8.2, HNRNPA2B1, NXT2,
BBS10, RP11-110I1.5, RP3-382I10.7, RP11-458F8.1, ARL13A, TMEM263, SNRPGP14, CTD-2561J22.2, RP11-585F1.6, UBE2FP3, CTD-3105H18.4, TSLIG3B, TRA2A, VN1R42P, CYCSP34, PTGES3P2, MTATP6P26, CATSPERE, RP11-728K20.1, RP11-1365D11.1, YWHAZP4, FGF8, CTC-471J1.10, FAM76B, KARS1P3,
CTD-2062F14.2, NHS, DPY19L2P4, LRRC39, AC073415.2, DENR, AC004383.3, EIF1AX, RP11-349G13.3, AC008746.5, RP11-573M3.3, MATN3, ZNF833P, LRIT3, GTF2A1, TMEM123, AC008914.1, RP11-814E24.3, ZBTB6, PTGES3, UBE2K, LRRIQ3, AP1S2, GTF2H2C_2, GOLGA8J,
MTPN, HNRNPA3P12, PAIP1P1, TLCD4-RWDD3, NOXRED1, OR10AE1P, ZNF849P, SRSF11, SPCS3, CTA-246H3.11, IMPG1, SLC22A16, AL138706.1, RP11-410L14.1, RP11-686D22.3, RP11-678L1.1, ANP32E, GOLT1B, MICU2, SYNCRIP, DSCC1, FMR1, SRSF10, MBLAC2, CCDC82,
RP4-800G7.3, CTAGE7P, TTC14, HNRNPA3, RIMOC1, RPL31P52, UFM1, AC074117.13, ZNF816-ZNF321P, NUP62CL, RP11-365F18.6, CBX3P2, KLRF1, CBFB, PRPF40A, ARL5AP3, MAGOH2P, RP11-521C10.1, MTND5P28, CGGBP1, RPSAP72, NDFIP1, NMD3P1, ZNF770, SCML2P2,
UBE2E1, ZNF572, PNISR, OOSP1P2, SEPTIN14P4, SPATA2P1, RP11-797H7.1, SYPL1, RP11-299J3.6, RMI1, RP11-382D8.3, RP11-153M3.1, OCLM, IFT80, ELOCP19, TMEM167B, SCOC, ZFP2, POLR2KP1, IPO7, RSL24D1P11, COPS2, ALG6, RP11-488L18.4, CD24,
RFXAP, CALM2P2, RP11-574M7.1, MZT1, SEC63, RAB5A, PURB, SFPQ, ZNF117, ZNF729, GXYLT1, SLC25A36, FGFR1OP2, RRM2B, SLC68A2P, PABIR2, RNFT1, ZNF670, ARL15, BNIP3P39, C18orf54, TRMT13, ERICH2, RRH, MSANTD3-TMEFF1,
PJVK, PAX6, EIF3EP1, LLNLF-18A12.1, SAR1A, RP11-38C17.1, BNIP3P16, BMI1, NFYB, ERVFRD-3, TRUB1, CETN4P, DCAF17, HMGB1, SET, RUMY3, RP11-173M1.5, SERP1, MYBL1, FCF1P2, RP3-408N23.4, LRRC70, PPP1CB, RP11-30L15.4, AL109927.1,
HTR1F, LMAN1, RP3-418A9.3, UBXN4, C1GALT1C1, ZBTB26, STAM2, RP11-210N13.1, SEPTIN14, RP11-606M12.1, KLHDC1, PDC, TMEFF1, TMEM170B, FBXL21P, RNF146, ZNF326, CD200R1, RP11-603J24.9, ZNF723, B3GALNT1, ARF6, TMED10, MTND6P21, TRAPPC6B,
IGIP, CHORDC1, HNRNPH3, MTCO2P27, CTD-2331H12.5, RP11-379B18.1, AC007000.10, RP11-804F13.2, TEX30, SGPP1, PRPS1P2, SPATA9, ATG4C, DYNLT2, BNIP3P18, EIF4EP1, AC011290.5, LYSMD3, RP11-266L9.3, ORMDL1, AC015922.7, RP11-82K18.2, MTND4LP14, GMFB, SNRNP48,
ERLEC1P1, HMGN1, C2orf66, RP11-707G14.8, MIS12, DCK, POLI, COX6CP1, LARP7P2, LZTFL1, CTD-2299I21.1, SLC25A40, TDRP, DUXAP1, DEK, JRKL, AC026348.1, NME8, ZNF732, TAS2R10, RP11-155G14.5, MYSM1, HAT1, SPIN3, RP11-475C16.1
